COOKED VEGETABLE CONSUMPTION
Homo sapiens, Enrichr library GWAS Catalog 2025

Set type: genes mapped to variants associated with a trait
Resource: https://www.ebi.ac.uk/gwas

Genes (25):
- BMAL1 (basic helix-loop-helix ARNT like 1)
- CFAP141 (cilia and flagella associated protein 141)
- CREB3L4 (cAMP responsive element binding protein 3 like 4)
- CRTC2 (CREB regulated transcription coactivator 2)
- CTNNA2 (catenin alpha 2)
- DENND4B (DENN domain containing 4B)
- FGF21 (fibroblast growth factor 21)
- FUT1 (fucosyltransferase 1 (H blood group))
- FUT2 (fucosyltransferase 2 (H blood group))
- GATAD2B (GATA zinc finger domain containing 2B)
- INTS3 (integrator complex subunit 3)
- IZUMO1 (izumo sperm-oocyte fusion 1)
- JTB (jumping translocation breakpoint)
- MAMSTR (MEF2 activating motif and SAP domain containing transcriptional regulator)
- MFHAS1 (multifunctional ROCO family signaling regulator 1)
- MSRA (methionine sulfoxide reductase A)
- NUP210L (nucleoporin 210 like)
- RAB13 (RAB13, member RAS oncogene family)
- RASIP1 (Ras interacting protein 1)
- RP1L1 (RP1 like 1)
- RPS27 (ribosomal protein S27)
- SLC27A3 (solute carrier family 27 member 3)
- SLC39A1 (solute carrier family 39 member 1)
- SPATA19 (spermatogenesis associated 19)
- TPM3 (tropomyosin 3)
